# STAT4 (signal transducer and activator of transcription 4)

Organism: Homo sapiens
Source: ChEA3 tissue library, other lower GI
Content: genes co-expressed with the factor in samples of this tissue

Co-expressed genes (300):
ZNF267 CD96 FAM91A1 ZNF518A SLC30A5 CASP8AP2 OR2C3 AC007875.2 GPR65 HAPSTR1 LINC03124 MGAT2 AC009120.3 ANKRD18DP SEPTIN14P19 RP11-496H1.1 SEC22B SCAMP1 MRPS31P4 GPN1 CTD-2083E4.5 ZNF761 ZNF550 RP11-295P9.13 ZNF512
CTC-459F4.6 YTHDF3 LRRC8B MAL2 LRRC37A6P AC007326.1 SP140 RPL23AP81 VDAC1P8 PLGLB2 RP5-1173I20.1 PARGP1 RP11-815J4.6 GXYLT1P4 ZNF831 DONSON RRN3P2 FAM91A3P CTD-2649C14.1 MRPS31P5 NDUFV2P1 BMS1P1 RP4-777O23.3 BX004987.1 SUGT1P1
RP11-206L10.8 FAR2P4 AC068279.3 RP11-495P10.10 FAM90A2P PARG WEE2 C3orf38 RP11-1305N21.3 CEP164P1 RP11-611O2.3 ZNF23 GNRHR CALHM6 SMG1P6 TAS2R12P ALG1L2 AC092835.2 CD38 EAF1 EIF2AK3 TRGV7 BEND3P1 PPP1R2 RPSAP41
RP11-453E17.3 TPTE2 RP11-266K4.1 OVOS2P ZNF101P2 RP11-848G14.2 SMAD1 CD101 SMURF2 RP1-152L7.5 MYOT AC098826.5 RP11-27I1.4 XX-CR54.1 RP11-146B14.1 TSLP ZP3RP IL2RA RP11-726G1.1 TMSB4XP6 BMS1P2 NBPF1 CC2D2B RP11-504P24.3 DUXAP9
RP11-553K23.2 RP11-43F13.1 MYO1H ENPP7P8 SMURF2P1 RP11-497H16.7 LDHAL6B TRAC RP11-50E11.2 RP11-55J15.2 CR848007.2 KRT17P4 RPL30P2 AC010547.9 CRHBP CASP1P2 SMIM35 CTD-2313N18.7 RNF103 BP-2189O9.2 RPL23AP17 FUT4 UBE2L4 RP11-15B24.5 ZNF705EP
CTD-2116N17.1 AC007283.4 NT5C1B RNY4P13 KCNJ10 KIZ RP11-702H23.2 DEFB109A RP11-1396O13.1 RFPL3S RP11-128B16.5 CDRT15 PRIM2 CDH9 KDM4E CERS6 RP11-369J21.13 AC144568.4 TCAF2P1 CD99P1 ANKRD18CP DEFB109D AC016582.2 OOSP1 AP1B1P1
RIOX1 KLRC4-KLRK1 C1QTNF9 RP11-262H14.11 ZNF410 TEX12 KLRA1P METTL21EP AKTIP RP11-481A20.10 SUGT1P3 RP11-303G3.6 CARINH OBI1 FAM184B RP11-756A22.7 ULK4P2 RP11-361M10.3 ESRRAP2 ALG10 RPS21P4 SNX18P3 CCDC150P1 PLGLB1 MRPL35P2
RP11-119D9.4 AF011889.5 RP11-335G20.7 RP11-456N14.6 RP11-23J9.7 HCG27 ACMSD PRSS51 TMEM71 IMPA1P1 ZFP90 PIK3R6 TMEM128 AP002884.2 PGBD4P3 SIGLEC6 FMO2 CCDC196 DIP2C-AS1 BMS1P3 RP11-550I24.3 BTG1P1 OR5BK1P ENPP7P4 RP11-83J16.3
RP3-511B24.5 RP11-248C1.3 RBBP4P2 NLRP3P1 SEC16B NFATC3 HSD3B1 RPL23AP30 COCH RP11-382B18.5 DCP1A UBE2Q2P6 UOX ANO5 RP11-419C5.2 RP11-204M4.2 LRRC37A15P OR2A1 DEFB109B OR2A20P CTD-2547E10.6 ADAM20P1 LRRC37BP1 KRTAP5-11 RPL23AP1
DFFBP1 LRRC7 VXN XXBAC-BPG181B23.6 ACSM4 RP11-433C9.3 HMGN2P28 TRGV8 RP11-755J8.1 CTC-527H23.1 LINC00431 FGF14 GS1-124K5.8 RP11-275F13.3 PARP4P3 STK4 SNX18P26 SPTLC1P1 RP11-62H7.3 ZNF337 PKD1L3 MRPS6P2 CTC-250P20.2 GPR61 GOLGA8M
IL36RN CTD-2285G11.1 OR2A42 MCTP2 RP11-885B4.2 ZNF57 BP-2171C21.2 TRDC RP11-308D16.2 TRGV4 RP11-403I13.4 OR5BT1P RP11-345F18.1 RP11-64D22.5 PXT1 RP11-100G15.12 RP11-403I13.9 RP11-84A14.6 RP11-236F9.2 TRGV1 GLYATL1P1 ATXN3L NBPF5P HNRNPA1P17 CSNK1G1
RP11-69H7.2 AC130709.1 MKRN3 ZBTB32 AKR1C8 TRGV3 ACKR5 BMS1P7 RP5-875O13.7 IFNWP19 PTCHD3P1 SIGLEC17P LILRP2 GBP5 PDZK1P1 AC096579.13 RP11-23J9.6 RP11-141C7.2 RP11-576N17.3 RP11-440I14.4 ENPP7P2 TMEM247 LRRC77P C5orf67 AC010642.2
